DisGeNET Gene-Disease Associations
Organism: Homo sapiens
Source: Harmonizome
Gene-disease associations sourced from curated repositories, GWAS catalogues, animal models and the scientific literature

## Colagenosis
Genes: PSEN1

## Disaccharidase Deficiency
Genes: SI

## Single Right Ventricle
Genes: PDE5A

## Single Cyst
Genes: PF4

## Cardiovascular Insufficiency
Genes: PON1

## Aria-H
Genes: ECSCR, NRG1

## Cardioencephalomyopathy
Genes: COA5, COA6, COX15, CUTC

## Coproporphyrinuria
Genes: CPOX

## Neoplasm Of Cardiovascular System
Genes: F2RL3

## Coronaropathy
Genes: P2RX7, STAT3

## Brain Necrosis
Genes: VEGFA

## Agraphia
Genes: C9orf72, GRN, MAPT

## Dysosteosclerosis
Genes: CSF1R, SCN9A, SLC29A3, TCIRG1, TNFRSF11A

## Arachnophobia
Genes: BAAT, EBPL, ELK3

## Dysosmia
Genes: BDNF, CETN2

## Dysgnathia Complex
Genes: GNAI3, OTX2, PRRX1

## Pre-Extensively Drug-Resistant Tuberculosis
Genes: DST, INHA

## Bromhidrosis
Genes: ABCC11, APOD

## Arrhinia
Genes: SIX3, SMCHD1

## Arachnoiditis
Genes: MT-CO2

## Caplan Syndrome
Genes: HLA-A

## Dend Syndrome
Genes: ABCC8, KCNJ11, PTF1A

## Basan Syndrome
Genes: SMARCAD1

## Deuteranopia
Genes: OPN1LW, OPN1MW, TEX28

## Atkin Syndrome
Genes: DLG3, EPM2A, GDI1, IL1RAPL1, SERPINI1

## Cholemia
Genes: ABCB11, AMH

## Chemo Brain
Genes: BDNF

## Double Structure
Genes: CYLD, MPZ, TNMD

## Adrenalitis
Genes: DIAPH2, FMR1, POF1B

## Coach Syndrome
Genes: CC2D2A, INPP5E, RPGRIP1L, TMEM67

